Organism: Homo sapiens
Source: Harmonizome dataset TISSUES Text-mining Tissue Protein Expression Evidence Scores
Set type: tissue
Association: protein-tissue associations from automated text-mining of biomedical literature
Measurement: association by text-mining

Genes (281):
CRP, SPP1, NOTCH1, SCAI, ACE, HGD, PTH1R, F2, VWF, APOE, GATA5, RUNX2, MMP2, FBN1, TNNT2, MMP9, BGLAP, LDLR, HP, HPR, BMP2, TNNI3, NELFA, CNMD, KCNJ13,
AHSG, ALPL, ALPG, ALPP, EFS, TIMP4, MGP, NPPB, LRSAM1, SLC6A1, TNFRSF11B, TNC, PTH, PDLIM1, MFAP4, PRTN3, NPPA, TSLIG1, IDS, BGN, ACTA2, TIMP1, TGFB1, F3, CD68,
MB, HBA2, CST3, APOB, TIFA, ALB, SLC20A1, FN1, MMP1, PTPRN2, NOS3, TIMP2, ICAM1, CASC3, OR4F29, PRAC1, ENPP1, IL6, UBR5, ELN, HBA1, VCAN, ATP1A1, SPARC, SERPINC1,
CPLX4, CA5B, OR10K2, TBX1, EFEMP2, LAX1, F8, VCAM1, DCN, PER1, HHAT, ELP1, ZNF74, HSPD1, NFATC1, F5, IGLV3-10, COG2, MYL12B, PLAT, FGF23, B3GAT3, RHOF, TIMP3, TLR4,
EMILIN1, SMAD2, PRB3, PRIMA1, CPLX3, SMTN, TGFBR1, PDZK1IP1, TWIST1, PIR, APOA1, CXCL8, SERPINH1, CTSS, F7, HGS, MMP13, TGFBR2, HNRNPAB, FBLIM1, GOT2, LYPD1, TNXB, TNXA, PDIA2,
MMP14, FUT2, LRP5, SSX2IP, VCX, IDUA, IBSP, VCX2, GALNS, BLVRA, APOH, UFD1, VCX3B, PRAMEF6, VPS13D, KL, CNN3, VCX3A, SOX9, CA10, BMP4, EIF2B1, MPG, MMP21, INA,
APC2, FBLN1, MMP3, CD79A, RGS18, INS, NOG, CHRM5, SCARB1, S100A5, HSPB8, KNG1, LPA, AVEN, TLR2, ARSB, TNF, SP7, SCPEP1, IGLV2-8, PTCH1, PBX3, SMC1A, KMT2A, ACSL1,
SOST, IGLV5-48, BIN3, NT5M, FOXF2, C1orf174, ENO2, CD36, RGS8, NCR3, GOT1, RPA3, SMAD3, PF4, AGTR1, ARL2BP, AGER, F9, LOX, CD34, ANXA5, RBPJ, NKX2-5, HOXA1, EDN1,
IVD, MMP8, MYL11, HAND1, KLF6, MIRLET7D, IGLV5-52, CTSL, COL1A2, MPIG6B, FICD, SELP, PBX2, LCN2, FOXO4, GLS2, RIPK4, RANBP3, H3C13, H3C14, H3C15, PEX10, PRG4, MPO, FLVCR2,
CCL2, SCARB2, CBS, MMP24, AOC2, CCN2, CS, ADRB1, GREM2, COL3A1, NPPC, PIK3C2A, SERPINE1, ARSH, PLG, PTGDR, CTHRC1, ARR3, S100B, PRRC2A, COX5A, FRZB, PLCH2, TXNL4B, TXNIP,
EHD1, FAM120A, MMP12, PID1, GRB14, CDH11, CILK1, HEY1, TBX5, FTL, BMPER, PTP4A1, GABRB3, REN, GBA1, PPP4C, FTH1, ICA1, PPBP, FBXL20, UST, TTR, CTSV, FBXL15, KHK,
CYTIP, DNPH1, SLC6A11, CPSF4, MECOM, MMP17

Set: aortic valve
One of the four valves in the heart, this valve is situated at exit of the left ventricle of the heart where the aorta begins. The aortic valve lets blood from the left ventricle be pumped up into the aorta but prevents blood once it is in the aorta from returning to the heart. (BRENDA Tissue and Enzyme Source Ontology, BTO_0004628)
